Cell type: M1 macrophage, Kidney
Species: Mus musculus
Database: CellMarker 2.0
Cell Ontology: CL:0000863
Papers: Podocyte NADPH Oxidase 5 Promotes Renal Inflammation Regulated by the Toll-Like Receptor Pathway. Antioxidants & redox signaling 2019 (PMID 30070142) | However, markers characteristic  of M2 Macrophagesuch as Cd204, IL-10 and arginase-1 (Arg-1) were not altered by the  presence of NOX5 expression and diabetes in Nox4 KO mice (Fig. S4 C-E). Diabetes 2022 (PMID 35275988)
Tissue: Kidney
Condition: normal

Marker genes (4):
- Il6 (interleukin 6): experiment (PMID 30070142)
- Cd80 (CD80 antigen): experiment (PMID 35275988)
- Tnf-α: experiment (PMID 35275988)
- IL-1β: experiment (PMID 30070142)
